Relations of Homo sapiens RPL30 in curated interaction databases, through Pathway Commons

RPL30 interacts with AAR2 (BioGRID) [PMID 28515276]; ABT1 (BioGRID) [PMID 33961781]; ACE2 (BioGRID) [PMID 36057605]; ACO2 (BioGRID) [PMID 27684187]; ADARB1 (BioGRID) [PMID 33961781]; APP (BioGRID) [PMID 21244100, 21832049]; ARIH2 (BioGRID) [PMID 31253590]; ARMC7 (IntAct/BioGRID) [PMID 30021884]; ARPC1B (BioGRID) [PMID 36380368]; ARRB2 (IntAct/BioGRID) [PMID 17620599]; ATG13 (BioGRID) [PMID 35271311]; ATG4B (BioGRID) [PMID 35271311]; AURKA (BioGRID) [PMID 23443559]; BAG1 (BioGRID) [PMID 34428256]; BAP1 (BioGRID) [PMID 35446349]; BIRC3 (BioGRID) [PMID 30948266]; BMI1 (IntAct) [PMID 34316702]; BMS1 (BioGRID) [PMID 33961781]; BOP1 (BioGRID) [PMID 22939629]; BRCA1 (BioGRID) [PMID 26831064]; BRD4 (BioGRID) [PMID 31239290]; BRIX1 (IntAct/BioGRID) [PMID 28514442, 33961781]; BTF3 (BioGRID) [PMID 33644029]; BUD13 (BioGRID) [PMID 33961781]; C7orf50 (BioGRID) [PMID 33961781].
RPL30 interacts with C8orf33 (BioGRID) [PMID 33961781]; CAND1 (IntAct/BioGRID) [PMID 21145461]; CAPRIN1 (BioGRID) [PMID 35271311]; CAPZB (BioGRID) [PMID 35271311]; CASP2 (IntAct/BioGRID) [PMID 21988832]; CCDC137 (IntAct/BioGRID) [PMID 28514442, 33961781]; CCNF (BioGRID) [PMID 36114006]; CDC37 (BioGRID/HPRD) [PMID 14743216, 35831314]; CDK2 (BioGRID) [PMID 21319273]; CDK9 (BioGRID) [PMID 26209609]; CEBPZ (BioGRID) [PMID 33961781]; CENPN (IntAct/BioGRID) [PMID 28514442, 33961781]; CEP135 (IntAct) [PMID 35709258]; CEP250 (BioGRID) [PMID 23443559]; CEP57 (BioGRID) [PMID 23443559]; CEP63 (IntAct) [PMID 35709258]; CEP76 (BioGRID) [PMID 23443559]; CFTR (IntAct) [PMID 29924966, 36012204]; CHD3 (BioGRID) [PMID 28977666]; CHD4 (BioGRID) [PMID 28977666]; CHUK (HPRD) [PMID 14743216]; CIT (BioGRID) [PMID 31586073]; CMTR1 (BioGRID) [PMID 30320910]; CNBP (IntAct/BioGRID) [PMID 28514442, 33961781]; COPS5 (IntAct/BioGRID) [PMID 21145461].
RPL30 interacts with COX15 (IntAct/BioGRID) [PMID 29128334]; CTBP1 (IntAct) [PMID 31041561]; CTCF (BioGRID) [PMID 33961781, 35271311]; CTNNB1 (BioGRID) [PMID 27684187]; CUL1 (IntAct/BioGRID) [PMID 21145461]; CUL3 (IntAct/BioGRID) [PMID 21145461]; CUL4B (IntAct/BioGRID) [PMID 21145461]; CYLD (BioGRID) [PMID 27591049]; DDRGK1 (BioGRID) [PMID 32160526, 32807901]; DDX10 (IntAct/BioGRID) [PMID 28514442]; DDX21 (IntAct/BioGRID) [PMID 28514442, 33961781]; DDX24 (IntAct/BioGRID) [PMID 28514442, 33961781]; DDX27 (IntAct/BioGRID) [PMID 28514442, 33961781]; DDX31 (IntAct/BioGRID) [PMID 28514442, 33961781]; DDX3X (BioGRID/HPRD) [PMID 14743216, 35831314]; DDX50 (BioGRID) [PMID 33961781]; DDX54 (BioGRID) [PMID 33961781]; DDX56 (IntAct/BioGRID) [PMID 28514442, 33961781]; DDX6 (BioGRID) [PMID 35271311]; DHX30 (IntAct/BioGRID) [PMID 28514442]; DICER1 (BioGRID) [PMID 35831314]; DKC1 (IntAct/BioGRID) [PMID 28514442]; DLD (IntAct/BioGRID) [PMID 29128334]; DLST (IntAct/BioGRID) [PMID 29128334]; DNAJC1 (BioGRID) [PMID 33957083].
RPL30 interacts with DNAJC2 (BioGRID) [PMID 33957083, 35271311]; DNAJC8 (BioGRID) [PMID 33957083]; DNHD1 (IntAct/BioGRID) [PMID 30021884]; DNM1L (IntAct/BioGRID) [PMID 29128334]; DOT1L (BioGRID) [PMID 35850772]; DRG1 (BioGRID) [PMID 35271311]; DUX4 (IntAct/BioGRID) [PMID 26816005]; EBNA1BP2 (IntAct/BioGRID) [PMID 28514442, 33961781]; EED (BioGRID) [PMID 24457600]; EEF1A1 (BioGRID) [PMID 22939629, 26344197]; EEF1A2 (BioGRID) [PMID 26344197]; EFTUD2 (BioGRID) [PMID 28515276]; EIF2S3 (BioGRID) [PMID 35271311]; EIF3G (BioGRID) [PMID 35271311]; EIF6 (BioGRID) [PMID 35831314]; EMC4 (BioGRID) [PMID 35271311]; EMC8 (BioGRID) [PMID 35271311]; EMC9 (BioGRID) [PMID 35271311]; ENY2 (BioGRID) [PMID 35271311]; ERBIN (IntAct) [PMID 31585087]; ERCC6 (BioGRID) [PMID 31722399]; EZH2 (BioGRID) [PMID 36517590]; FAM111A (BioGRID) [PMID 33961781]; FAM120B (IntAct/BioGRID) [PMID 21988832]; FANCD2 (BioGRID) [PMID 31180492].
RPL30 interacts with FAU (IntAct) [PMID 25901680, 29143818]; FBL (HPRD) [PMID 14743216]; FBP1 (BioGRID) [PMID 32041737]; FBRS (BioGRID) [PMID 24981860]; FBXW7 (BioGRID) [PMID 33658012]; FCF1 (IntAct/BioGRID) [PMID 28514442]; FLNC (IntAct/BioGRID) [PMID 30021884]; FN1 (BioGRID) [PMID 19738201]; FOLR1 (BioGRID) [PMID 34185411]; FOSL2 (IntAct/BioGRID) [PMID 26496610]; FOXA1 (BioGRID) [PMID 27926873]; FTSJ3 (IntAct/BioGRID) [PMID 28514442, 33961781]; FUS (IntAct) [PMID 27460707]; FZR1 (BioGRID) [PMID 33306668]; G0S2 (BioGRID) [PMID 21988832]; G3BP1 (BioGRID) [PMID 35271311]; G3BP2 (BioGRID) [PMID 35271311]; GABARAP (IntAct) [PMID 20562859]; GABARAPL1 (IntAct) [PMID 20562859]; GABARAPL2 (IntAct) [PMID 20562859]; GLG1 (HPRD) [PMID 14743216]; GLI1 (BioGRID) [PMID 23580656]; GLYR1 (IntAct/BioGRID) [PMID 28514442, 33961781]; GNL2 (IntAct/BioGRID) [PMID 28514442, 33961781]; GPATCH4 (IntAct/BioGRID) [PMID 28514442].
RPL30 interacts with GRB2 (IntAct) [PMID 12577067]; GRSF1 (BioGRID) [PMID 32877691]; GSPT1 (BioGRID) [PMID 35271311]; GTF2I (BioGRID/HPRD) [PMID 14743216, 35831314]; GTPBP4 (IntAct/BioGRID) [PMID 28514442, 33961781]; GZF1 (IntAct/BioGRID) [PMID 28514442, 33961781]; H1-2 (IntAct/BioGRID) [PMID 28514442, 33961781]; H1-6 (IntAct/BioGRID) [PMID 28514442, 33961781]; H2AC11 (BioGRID) [PMID 33961781]; H2AC13 (BioGRID) [PMID 33961781]; H2AC15 (BioGRID) [PMID 33961781]; H2AC16 (BioGRID) [PMID 33961781]; H2AC17 (BioGRID) [PMID 33961781]; H2AC21 (BioGRID) [PMID 33961781]; HDAC4 (BioGRID) [PMID 27684187]; HDAC6 (BioGRID) [PMID 35676659]; HERC2 (BioGRID) [PMID 29511261]; HEXIM1 (BioGRID) [PMID 29845934]; HMGB1 (IntAct/BioGRID) [PMID 29721183]; HNRNPK (IntAct) [PMID 16518874]; HNRNPM (BioGRID) [PMID 22939629]; HNRNPU (IntAct/BioGRID) [PMID 22939629, 26496610]; HP1BP3 (IntAct/BioGRID) [PMID 28514442, 33961781]; HSD17B10 (IntAct/BioGRID) [PMID 29128334]; HSP90AA1 (BioGRID/HPRD) [PMID 14743216, 35831314].
RPL30 interacts with HSP90AB1 (BioGRID/HPRD) [PMID 14743216, 35831314]; HUWE1 (IntAct/BioGRID) [PMID 30021884]; ICAM1 (BioGRID) [PMID 23463506]; IGF2BP3 (BioGRID) [PMID 35031058]; IGSF8 (BioGRID) [PMID 23463506]; IKBKB (BioGRID/HPRD) [PMID 14743216, 35831314]; IKBKG (HPRD) [PMID 14743216]; IL7R (BioGRID) [PMID 23151878]; IMP4 (IntAct/BioGRID) [PMID 28514442, 33961781]; INO80B (BioGRID) [PMID 28561026]; INS (BioGRID) [PMID 32457219]; ITFG1 (BioGRID) [PMID 25437307]; ITGA4 (BioGRID) [PMID 22623428]; JPT2 (IntAct/BioGRID) [PMID 30021884]; JUN (IntAct) [PMID 25609649]; KAT5 (BioGRID) [PMID 22939629]; KDM4C (IntAct/BioGRID) [PMID 24981860]; KNOP1 (BioGRID) [PMID 33961781]; KRAS (BioGRID) [PMID 27684187]; LARP7 (BioGRID) [PMID 29845934]; LCOR (IntAct/BioGRID) [PMID 26496610]; LDHD (IntAct/BioGRID) [PMID 26496610]; LLPH (IntAct/BioGRID) [PMID 28514442, 33961781]; LOXL2 (BioGRID) [PMID 31409639]; LRRK2 (IntAct) [PMID 24725412, 31046837].
RPL30 interacts with LYAR (IntAct/BioGRID) [PMID 28514442, 33961781]; MAF1 (BioGRID) [PMID 35831314]; MAK16 (IntAct/BioGRID) [PMID 28514442, 33961781]; MAP1LC3B (BioGRID) [PMID 31006538]; MAP2K3 (BioGRID) [PMID 27684187]; MAP2K7 (IntAct/BioGRID) [PMID 21988832]; MAP3K1 (IntAct/DIP/BioGRID) [PMID 14743216]; MAP3K14 (IntAct/DIP/HPRD) [PMID 14743216]; MAP3K8 (HPRD) [PMID 14743216]; MAP4K3 (BioGRID) [PMID 32640226]; MAP4K4 (BioGRID) [PMID 32640226]; MAP4K5 (BioGRID) [PMID 32640226]; MAPT (IntAct) [PMID 26269332, 35063084]; MATN2 (BioGRID) [PMID 27684187]; MBD4 (BioGRID) [PMID 31476572]; MCM2 (BioGRID) [PMID 25963833]; MEN1 (BioGRID) [PMID 35850772]; MEPCE (BioGRID) [PMID 29845934]; METAP2 (BioGRID) [PMID 35271311]; MINK1 (BioGRID) [PMID 32640226]; MME (IntAct/BioGRID) [PMID 17342744]; MOV10 (BioGRID) [PMID 35831314]; MST1R (IntAct/BioGRID) [PMID 35384245]; MSX2 (BioGRID) [PMID 35356984]; MYBBP1A (IntAct/BioGRID) [PMID 28514442, 33961781].
RPL30 interacts with MYC (BioGRID) [PMID 29467282, 35013218, 36424410]; MYCN (BioGRID) [PMID 35013218]; NAA40 (BioGRID) [PMID 33916271]; NCAPD3 (IntAct) [PMID 29028794]; NCAPH (BioGRID) [PMID 35271311]; NCK1 (IntAct/BioGRID) [PMID 31980649]; NCL (BioGRID) [PMID 33961781]; NEDD4L (BioGRID) [PMID 19953087]; NEDD8 (IntAct) [PMID 18274552]; NFKB1 (BioGRID/HPRD) [PMID 14743216, 35831314]; NFKB2 (IntAct/DIP/BioGRID/HPRD) [PMID 14743216, 35831314]; NFKBIA (HPRD) [PMID 14743216]; NFKBIB (IntAct/BioGRID/HPRD) [PMID 14743216, 35831314]; NFX1 (BioGRID) [PMID 31059266]; NGB (BioGRID) [PMID 31405213]; NIFK (BioGRID) [PMID 22939629]; NIP7 (IntAct/BioGRID) [PMID 28514442, 33961781]; NKRF (BioGRID) [PMID 33961781]; NLE1 (IntAct/BioGRID) [PMID 28514442, 33961781]; NMNAT1 (IntAct/BioGRID) [PMID 28514442, 33961781]; NOP2 (IntAct/BioGRID) [PMID 22939629, 28514442, 33961781]; NOP53 (BioGRID) [PMID 33961781]; NOP56 (IntAct/BioGRID) [PMID 12777385, 26496610]; NOP58 (BioGRID) [PMID 22939629]; NR2C2 (BioGRID) [PMID 30463901].
RPL30 interacts with NSA2 (IntAct/BioGRID) [PMID 28514442, 33961781]; NSD2 (IntAct/BioGRID) [PMID 28514442, 31248990, 33961781]; NSD3 (IntAct/BioGRID) [PMID 30021884]; NSUN4 (IntAct/BioGRID) [PMID 28514442, 33961781]; NUDCD2 (BioGRID) [PMID 32665550]; OAS1 (BioGRID) [PMID 21988832]; ODF2 (IntAct) [PMID 35709258]; OGT (BioGRID) [PMID 32994395]; PA2G4 (IntAct/BioGRID) [PMID 15064750, 33479117]; PAGE4 (BioGRID) [PMID 32698014]; PAK1IP1 (IntAct/BioGRID) [PMID 28514442, 33961781]; PAK4 (IntAct) [PMID 29100370]; PAN2 (BioGRID) [PMID 23398456]; PCBP1 (BioGRID) [PMID 27684187]; PDHA1 (IntAct/BioGRID) [PMID 29128334]; PDZD8 (BioGRID) [PMID 35271311]; PHB1 (BioGRID) [PMID 27025967]; PHF6 (BioGRID) [PMID 22720776]; PIH1D1 (BioGRID) [PMID 28515276]; PIK3R2 (BioGRID) [PMID 35271311]; PIK3R4 (BioGRID) [PMID 35271311]; PIP4K2A (BioGRID) [PMID 35271311]; PLEKHA4 (BioGRID) [PMID 31091453]; POC5 (IntAct) [PMID 35709258]; POLR1B (BioGRID) [PMID 26344197].
RPL30 interacts with POLR3B (BioGRID) [PMID 26344197]; POP1 (BioGRID) [PMID 33961781]; POU5F1 (BioGRID) [PMID 21151833]; PPAN (IntAct/BioGRID) [PMID 28514442, 33961781]; PPIE (BioGRID) [PMID 27684187]; PPP1CC (IntAct/BioGRID) [PMID 28330616, 30344098]; PPP2R2B (IntAct) [PMID 19156129]; PRDM15 (IntAct/BioGRID) [PMID 28514442, 33961781]; PRKAB2 (IntAct) [PMID 24625528]; PRKN (BioGRID) [PMID 32929329, 35256949]; PRKRA (IntAct/BioGRID) [PMID 28514442, 33961781]; PRPF8 (BioGRID) [PMID 28515276]; PSPC1 (BioGRID) [PMID 35271311]; PTBP3 (IntAct) [PMID 22575643]; PTEN (BioGRID) [PMID 31685992]; PTPN6 (BioGRID) [PMID 27432908]; PUM3 (IntAct/BioGRID) [PMID 28514442, 33961781]; RAB4A (BioGRID) [PMID 37232246]; RACK1 (IntAct) [PMID 25901680, 29143818]; RAD21 (BioGRID) [PMID 22145905]; RAF1 (BioGRID) [PMID 36244648]; RBM28 (IntAct/BioGRID) [PMID 28514442, 33961781]; RBM34 (IntAct/BioGRID) [PMID 28514442, 33961781]; RBM39 (BioGRID) [PMID 28302793, 35271311]; RBM42 (BioGRID) [PMID 35271311].
RPL30 interacts with RBM8A (BioGRID) [PMID 35271311]; RBX1 (BioGRID) [PMID 30349055]; RC3H1 (BioGRID) [PMID 26170170, 30209976]; RC3H2 (BioGRID) [PMID 30209976]; RCHY1 (BioGRID) [PMID 34091597]; RECQL4 (BioGRID) [PMID 29229926, 34921745]; REL (BioGRID/HPRD) [PMID 14743216, 35831314]; RELA (BioGRID/HPRD) [PMID 14743216, 35831314]; RELB (IntAct/HPRD) [PMID 14743216]; REST (BioGRID) [PMID 27976729]; REXO4 (IntAct/BioGRID) [PMID 28514442, 33961781]; RIGI (BioGRID) [PMID 32513696]; RIN3 (IntAct/BioGRID) [PMID 32552912]; RIOK1 (BioGRID) [PMID 21081503]; RNF113A (BioGRID) [PMID 35819319]; RPF1 (IntAct/BioGRID) [PMID 28514442, 33961781]; RPF2 (IntAct/BioGRID) [PMID 28514442, 33961781]; RPL10 (IntAct/BioGRID) [PMID 22939629, 26344197, 26496610]; RPL10A (IntAct/BioGRID) [PMID 22939629, 25901680, 26344197, 28514442, 29143818, 33961781 and 1 more]; RPL10L (IntAct/BioGRID) [PMID 22939629, 25901680, 29143818, 33479117]; RPL11 (IntAct/BioGRID) [PMID 22939629, 25901680, 26344197, 29143818, 33479117, 33961781 and 1 more]; RPL12 (IntAct/BioGRID) [PMID 22939629, 26344197, 28514442, 33961781, 35831314]; RPL13 (IntAct/BioGRID) [PMID 22939629, 25901680, 26344197, 28514442, 29143818, 33479117 and 2 more]; RPL13A (IntAct/BioGRID) [PMID 21988832, 25901680, 26344197, 29143818, 33479117, 33961781]; RPL14 (IntAct/BioGRID) [PMID 22939629, 25901680, 26344197, 28514442, 29143818, 33479117 and 1 more].
RPL30 interacts with RPL15 (IntAct/BioGRID) [PMID 22939629, 25901680, 26344197, 29143818, 33479117, 33961781]; RPL17 (IntAct/BioGRID) [PMID 25901680, 29143818, 33479117, 33961781, 35831314]; RPL18 (IntAct/BioGRID) [PMID 22939629, 25901680, 26344197, 28514442, 29143818, 33479117 and 1 more]; RPL18A (IntAct/BioGRID) [PMID 22939629, 25901680, 26344197, 28514442, 29143818, 33479117 and 1 more]; RPL19 (IntAct/BioGRID) [PMID 22939629, 25901680, 26344197, 29143818, 33479117]; RPL21 (IntAct/BioGRID) [PMID 22939629, 25901680, 26344197, 29143818, 33479117]; RPL22 (IntAct/BioGRID) [PMID 22939629, 25901680, 26344197, 29143818, 33479117, 35831314]; RPL23 (IntAct/BioGRID) [PMID 22939629, 25901680, 26344197, 29143818, 35831314]; RPL23A (IntAct/BioGRID) [PMID 22939629, 25901680, 26344197, 29143818, 33479117, 35831314]; RPL24 (IntAct/BioGRID) [PMID 25901680, 26344197, 29143818, 33479117, 35831314]; RPL26 (IntAct/BioGRID) [PMID 25901680, 26344197, 28514442, 29143818, 33479117, 33961781]; RPL26L1 (IntAct/BioGRID) [PMID 26344197, 28514442, 33961781]; RPL27 (IntAct/BioGRID) [PMID 22939629, 25901680, 26344197, 28514442, 29143818, 33479117 and 2 more]; RPL27A (IntAct/BioGRID) [PMID 22939629, 25901680, 26344197, 29143818, 33479117]; RPL28 (IntAct/BioGRID) [PMID 25901680, 28514442, 29143818, 33479117, 33961781]; RPL29 (IntAct/BioGRID) [PMID 25901680, 29143818, 33479117, 35831314]; RPL3 (IntAct/BioGRID) [PMID 25901680, 26344197, 28514442, 29143818, 33479117, 33961781]; RPL31 (IntAct/BioGRID) [PMID 22939629, 25901680, 26344197, 29143818, 35831314]; RPL32 (IntAct/BioGRID) [PMID 25901680, 28514442, 29143818, 33479117, 33961781]; RPL34 (IntAct/BioGRID) [PMID 25901680, 26344197, 29143818, 30021884, 33479117]; RPL35 (IntAct/BioGRID) [PMID 22939629, 25901680, 26344197, 29143818, 33479117]; RPL35A (IntAct) [PMID 25901680, 29143818, 33479117]; RPL36 (IntAct/BioGRID) [PMID 22939629, 25901680, 26344197, 28514442, 29143818, 33479117 and 1 more]; RPL36A (IntAct) [PMID 25901680, 29143818, 33479117]; RPL36AL (BioGRID) [PMID 33961781].
RPL30 interacts with RPL37 (IntAct/BioGRID) [PMID 22939629, 25901680, 29143818, 33479117, 35831314]; RPL37A (IntAct/BioGRID) [PMID 22939629, 25901680, 26344197, 28514442, 29143818, 33479117 and 1 more]; RPL38 (IntAct/BioGRID) [PMID 22939629, 25901680, 26344197, 29143818, 33479117, 35831314]; RPL39 (IntAct) [PMID 25901680, 29143818, 33479117]; RPL3L (BioGRID) [PMID 26344197]; RPL4 (IntAct/BioGRID/HPRD) [PMID 14743216, 22939629, 25901680, 26344197, 28514442, 29143818 and 4 more]; RPL41 (IntAct) [PMID 25901680, 29143818]; RPL5 (IntAct/BioGRID) [PMID 22939629, 25901680, 26344197, 28514442, 29143818, 33479117 and 3 more]; RPL6 (IntAct/BioGRID/HPRD) [PMID 14743216, 22939629, 25901680, 26344197, 29143818, 33479117 and 2 more]; RPL7 (IntAct/BioGRID) [PMID 22939629, 25901680, 26344197, 29143818, 33479117]; RPL7A (IntAct/BioGRID) [PMID 22939629, 25901680, 26344197, 28514442, 29143818, 33479117 and 2 more]; RPL7L1 (IntAct/BioGRID) [PMID 28514442, 33961781]; RPL8 (IntAct/BioGRID/HPRD) [PMID 14743216, 22939629, 25901680, 26344197, 29143818, 33479117 and 1 more]; RPL9 (IntAct/BioGRID) [PMID 25901680, 26344197, 29143818, 33479117, 35831314]; RPL9P7 (IntAct/BioGRID) [PMID 25901680, 26344197, 29143818, 33479117, 35831314]; RPL9P8 (IntAct/BioGRID) [PMID 25901680, 26344197, 29143818, 33479117, 35831314]; RPLP0 (IntAct/BioGRID) [PMID 22939629, 26344197, 28514442, 33961781, 35831314]; RPLP0P6 (BioGRID) [PMID 22939629]; RPLP1 (BioGRID) [PMID 26344197]; RPLP2 (BioGRID) [PMID 26344197, 33961781, 35831314]; RPS10 (IntAct/BioGRID) [PMID 25901680, 26344197, 29143818]; RPS11 (IntAct/BioGRID/HPRD) [PMID 14743216, 21988832, 22939629, 25901680, 26344197, 29143818]; RPS12 (IntAct/BioGRID) [PMID 26344197, 29143818]; RPS13 (IntAct/BioGRID/HPRD) [PMID 14743216, 22939629, 25901680, 26344197, 28514442, 29143818 and 1 more]; RPS14 (IntAct/BioGRID) [PMID 22939629, 25901680, 26344197, 29143818].
RPL30 interacts with RPS15 (IntAct/BioGRID) [PMID 25901680, 26344197, 29143818]; RPS15A (IntAct/BioGRID) [PMID 22939629, 25901680, 26344197, 29143818]; RPS16 (IntAct/BioGRID) [PMID 22939629, 25901680, 26344197, 29143818, 35271311]; RPS17 (IntAct) [PMID 25901680, 29143818]; RPS18 (IntAct/BioGRID) [PMID 25901680, 26344197, 29143818]; RPS19 (IntAct/BioGRID) [PMID 25901680, 26344197, 29143818]; RPS2 (IntAct/BioGRID) [PMID 22939629, 25901680, 26344197, 29143818]; RPS20 (IntAct/BioGRID) [PMID 25901680, 26344197, 29143818]; RPS21 (IntAct/BioGRID) [PMID 22939629, 25901680, 29143818]; RPS23 (IntAct/BioGRID) [PMID 22939629, 25901680, 26344197, 29143818]; RPS24 (IntAct/BioGRID) [PMID 22939629, 25901680, 29143818]; RPS25 (IntAct/BioGRID) [PMID 25901680, 26344197, 29143818]; RPS26 (IntAct/BioGRID) [PMID 22939629, 25901680, 26344197, 29143818]; RPS27 (IntAct/BioGRID) [PMID 25901680, 26344197, 29143818]; RPS27A (IntAct) [PMID 25901680, 29143818]; RPS28 (IntAct) [PMID 25901680, 29143818]; RPS29 (IntAct/BioGRID) [PMID 22939629, 25901680, 29143818]; RPS3 (IntAct/BioGRID) [PMID 22939629, 25901680, 26344197, 29143818]; RPS3A (IntAct/BioGRID) [PMID 22939629, 25901680, 26344197, 28514442, 29143818]; RPS4X (IntAct/BioGRID) [PMID 22939629, 25901680, 26344197, 29143818]; RPS5 (IntAct/BioGRID) [PMID 22939629, 25901680, 26344197, 29143818]; RPS6 (IntAct/BioGRID) [PMID 22939629, 25901680, 26344197, 29143818, 29568061]; RPS6KB2 (BioGRID) [PMID 30320934]; RPS7 (IntAct/BioGRID) [PMID 22939629, 25901680, 26344197, 29143818]; RPS8 (IntAct/BioGRID) [PMID 22939629, 25901680, 26344197, 28514442, 29143818, 33961781].
RPL30 interacts with RPS9 (IntAct/BioGRID) [PMID 22939629, 25901680, 26344197, 28514442, 29143818]; RPSA (IntAct/BioGRID) [PMID 22939629, 25901680, 26344197, 29143818]; RRP15 (BioGRID) [PMID 33961781]; RRP1B (IntAct) [PMID 20926688]; RRP8 (IntAct/BioGRID) [PMID 28514442, 33961781]; RRS1 (BioGRID) [PMID 33961781]; RSL1D1 (BioGRID) [PMID 33961781]; RSL24D1 (IntAct/BioGRID) [PMID 28514442]; SDHA (IntAct/BioGRID) [PMID 29128334]; SEC61B (BioGRID) [PMID 35271311]; SIRT7 (BioGRID) [PMID 22586326]; SKI (BioGRID) [PMID 25670202]; SLC12A6 (IntAct/BioGRID) [PMID 30021884]; SMAD2 (IntAct) [PMID 20195357]; SMARCA5 (IntAct/BioGRID) [PMID 28514442]; SNRNP70 (BioGRID) [PMID 29802200]; SNU13 (BioGRID) [PMID 22939629, 26344197]; SOD1 (IntAct/BioGRID) [PMID 29128334]; SOX2 (BioGRID) [PMID 21280222]; SPDL1 (BioGRID) [PMID 30258100]; SPOP (BioGRID) [PMID 32905556]; SPTB (IntAct/BioGRID) [PMID 30021884]; SPTY2D1 (BioGRID) [PMID 33961781]; SRP19 (BioGRID) [PMID 35271311]; SRP68 (BioGRID) [PMID 35271311].
RPL30 interacts with SRP72 (BioGRID) [PMID 33961781, 35271311]; STAU1 (IntAct/BioGRID) [PMID 28514442, 29395067, 33961781]; SURF6 (IntAct/BioGRID) [PMID 28514442, 33961781]; TAF1A (IntAct/BioGRID) [PMID 28514442, 33961781]; TENT4B (IntAct/BioGRID) [PMID 28514442, 33961781]; THAP12 (BioGRID) [PMID 33961781]; TMPO (BioGRID) [PMID 28902428]; TNIP2 (HPRD) [PMID 14743216]; TOP2A (BioGRID) [PMID 35271311]; TP53 (BioGRID) [PMID 23443559]; TPT1 (IntAct) [PMID 27607350]; TRIM25 (BioGRID) [PMID 29117863]; TRIM31 (BioGRID) [PMID 34650049]; TRIM37 (BioGRID) [PMID 33194618]; TRIM67 (BioGRID) [PMID 36215168]; TTF1 (IntAct/BioGRID) [PMID 28514442, 33961781]; UBA52 (IntAct) [PMID 25901680, 29143818, 33479117]; UBL4A (BioGRID) [PMID 23246001]; UBQLN1 (BioGRID) [PMID 33277362]; UBR5 (BioGRID) [PMID 31365120]; UFL1 (BioGRID) [PMID 32807901]; UNK (BioGRID) [PMID 25737280]; USP14 (BioGRID) [PMID 22863883]; USP40 (BioGRID) [PMID 35605301]; VAMP5 (IntAct/BioGRID) [PMID 30833792].
RPL30 interacts with VCAM1 (IntAct/BioGRID) [PMID 19738201, 22623428]; VCP (BioGRID) [PMID 23443559]; VDAC1 (IntAct/BioGRID) [PMID 29128334]; VHL (BioGRID) [PMID 21942715]; VRK1 (BioGRID) [PMID 28927264]; WDR5 (BioGRID) [PMID 33022573]; WDR74 (BioGRID) [PMID 33961781]; WSB2 (BioGRID) [PMID 37689310]; WWOX (BioGRID) [PMID 24550385]; WWP1 (BioGRID) [PMID 35264565]; WWP2 (BioGRID) [PMID 31048545]; XRN1 (BioGRID) [PMID 33961781]; YAF2 (BioGRID) [PMID 24981860, 27684187]; ZBTB1 (BioGRID) [PMID 24657165]; ZBTB11 (BioGRID) [PMID 33961781]; ZC3H10 (IntAct/BioGRID) [PMID 28514442, 33961781]; ZC3H18 (IntAct/BioGRID) [PMID 29298432]; ZC3HAV1 (IntAct/BioGRID) [PMID 28514442, 29395067, 33961781]; ZDHHC5 (IntAct) [PMID 31402609]; ZFAND2A (IntAct/BioGRID) [PMID 21988832]; ZFP62 (IntAct/BioGRID) [PMID 28514442, 33961781]; ZNF142 (IntAct/BioGRID) [PMID 28514442]; ZNF184 (IntAct/BioGRID) [PMID 28514442, 33961781]; ZNF189 (IntAct/BioGRID) [PMID 28514442, 33961781]; ZNF22 (IntAct/BioGRID) [PMID 28514442, 33961781].
RPL30 interacts with ZNF354A (IntAct/BioGRID) [PMID 28514442, 33961781]; ZNF48 (BioGRID) [PMID 33961781]; ZNF512 (IntAct/BioGRID) [PMID 28514442, 33961781]; ZNF574 (IntAct/BioGRID) [PMID 28514442]; ZNF668 (IntAct/BioGRID) [PMID 28514442, 33961781]; ZNF70 (IntAct/BioGRID) [PMID 28514442, 33961781]; ZNF770 (BioGRID) [PMID 33961781]; ZNF771 (IntAct/BioGRID) [PMID 28514442, 33961781]; ZRANB1 (BioGRID) [PMID 35944360]; ZSCAN25 (IntAct/BioGRID) [PMID 28514442, 33961781].
RPL30 is in a complex with ACTA2 (CORUM) [PMID 12777385]; ACTG2 (CORUM) [PMID 12777385]; BRIX1 (CORUM) [PMID 12777385]; CDC37 (CORUM) [PMID 14743216]; CHUK (CORUM) [PMID 14743216]; DDX21 (CORUM) [PMID 12777385]; DDX3X (CORUM) [PMID 14743216]; DHX9 (CORUM) [PMID 12777385]; DICER1 (CORUM) [PMID 17507929]; EBNA1BP2 (CORUM) [PMID 12777385]; EEF1A1 (CORUM) [PMID 12777385]; EEF2 (CORUM) [PMID 12777385]; EIF6 (CORUM) [PMID 17507929]; FAU (CORUM) [PMID 14681386]; FBL (CORUM) [PMID 12777385, 14743216]; GLG1 (CORUM) [PMID 14743216]; GNL3 (CORUM) [PMID 12777385]; GTF2I (CORUM) [PMID 14743216]; H1-10 (CORUM) [PMID 12777385]; H1-3 (CORUM) [PMID 12777385]; H2BC14 (CORUM) [PMID 12777385]; HNRNPA1 (CORUM) [PMID 12777385]; HNRNPM (CORUM) [PMID 12777385]; HNRNPU (CORUM) [PMID 12777385]; HSP90AA1 (CORUM) [PMID 14743216].
RPL30 is in a complex with HSP90AB1 (CORUM) [PMID 14743216]; IGF2BP1 (CORUM) [PMID 12777385]; IKBKB (CORUM) [PMID 14743216]; IKBKG (CORUM) [PMID 14743216]; ILF2 (CORUM) [PMID 12777385]; ILF3 (CORUM) [PMID 12777385]; LUC7L2 (CORUM) [PMID 12777385]; LYAR (CORUM) [PMID 12777385]; MAP3K14 (CORUM) [PMID 14743216]; MAP3K8 (CORUM) [PMID 14743216]; MOV10 (CORUM) [PMID 17507929]; MYBBP1A (CORUM) [PMID 12777385]; NAP1L1 (CORUM) [PMID 12777385]; NCL (CORUM) [PMID 12777385]; NFKB1 (CORUM) [PMID 14743216]; NFKB2 (CORUM) [PMID 14743216]; NFKBIA (CORUM) [PMID 14743216]; NFKBIB (CORUM) [PMID 14743216]; NOLC1 (CORUM) [PMID 12777385]; NOP56 (CORUM) [PMID 12777385]; NOP58 (CORUM) [PMID 12777385]; NPM1 (CORUM) [PMID 12777385]; PWP1 (CORUM) [PMID 12777385]; RBM28 (CORUM) [PMID 12777385]; REL (CORUM) [PMID 14743216].
RPL30 is in a complex with RELA (CORUM) [PMID 14743216]; RELB (CORUM) [PMID 14743216]; RNA28S5 (IntAct) [PMID 14681455, 25901680, 26684695, 30075139, 34081545, 36517592]; RNA5-8S5 (IntAct) [PMID 14681455, 25901680, 26684695, 30075139, 34081545, 36517592]; RNA5S17 (IntAct) [PMID 14681455, 25901680, 26684695, 30075139, 34081545, 36517592]; RPL10 (IntAct/CORUM) [PMID 12777385, 14681386, 14681455, 25901680, 26684695, 30075139 and 2 more]; RPL10A (IntAct/CORUM) [PMID 12777385, 14681386, 14681455, 17507929, 25901680, 26684695 and 3 more]; RPL10L (IntAct) [PMID 14681455, 25901680, 30075139]; RPL11 (IntAct/CORUM) [PMID 12777385, 14681386, 14681455, 17507929, 25901680, 26684695 and 3 more]; RPL12 (IntAct/CORUM) [PMID 12777385, 14681386, 14681455, 17507929, 25901680, 26684695 and 3 more]; RPL13 (IntAct/CORUM) [PMID 12777385, 14681386, 14681455, 17507929, 25901680, 26684695 and 3 more]; RPL13A (IntAct/CORUM) [PMID 12777385, 14681386, 14681455, 25901680, 26684695, 30075139 and 2 more]; RPL14 (IntAct/CORUM) [PMID 12777385, 14681386, 14681455, 17507929, 25901680, 26684695 and 3 more]; RPL15 (IntAct/CORUM) [PMID 12777385, 14681386, 14681455, 17507929, 25901680, 26684695 and 3 more]; RPL17 (IntAct/CORUM) [PMID 12777385, 14681386, 14681455, 25901680, 26684695, 30075139 and 2 more]; RPL18 (IntAct/CORUM) [PMID 12777385, 14681386, 14681455, 25901680, 26684695, 30075139 and 2 more]; RPL18A (IntAct/CORUM) [PMID 12777385, 14681386, 14681455, 17507929, 25901680, 26684695 and 3 more]; RPL19 (IntAct/CORUM) [PMID 12777385, 14681386, 14681455, 17507929, 25901680, 26684695 and 3 more]; RPL21 (IntAct/CORUM) [PMID 12777385, 14681386, 14681455, 17507929, 25901680, 26684695 and 3 more]; RPL22 (CORUM) [PMID 12777385, 14681386]; RPL23 (IntAct/CORUM) [PMID 12777385, 14681386, 14681455, 25901680, 26684695, 30075139 and 2 more]; RPL23A (IntAct/CORUM) [PMID 12777385, 14681386, 14681455, 25901680, 26684695, 30075139 and 2 more]; RPL24 (IntAct/CORUM) [PMID 12777385, 14681386, 14681455, 25901680, 26684695, 30075139 and 2 more]; RPL26 (CORUM) [PMID 12777385, 14681386]; RPL27 (IntAct/CORUM) [PMID 12777385, 14681386, 14681455, 17507929, 25901680, 26684695 and 3 more].
RPL30 is in a complex with RPL27A (IntAct/CORUM) [PMID 12777385, 14681386, 14681455, 25901680, 26684695, 30075139 and 2 more]; RPL28 (IntAct/CORUM) [PMID 12777385, 14681386, 14681455, 17507929, 25901680, 26684695 and 3 more]; RPL29 (IntAct/CORUM) [PMID 12777385, 14681386, 14681455, 25901680, 26684695, 30075139 and 2 more]; RPL3 (IntAct/CORUM) [PMID 12777385, 14681386, 14681455, 25901680, 30075139]; RPL31 (IntAct/CORUM) [PMID 12777385, 14681386, 14681455, 25901680, 26684695, 30075139 and 2 more]; RPL32 (IntAct/CORUM) [PMID 12777385, 14681386, 14681455, 17507929, 25901680, 26684695 and 3 more]; RPL34 (IntAct/CORUM) [PMID 14681386, 14681455, 17507929, 25901680, 26684695, 30075139 and 2 more]; RPL35 (IntAct/CORUM) [PMID 12777385, 14681386, 14681455, 25901680, 26684695, 30075139 and 2 more]; RPL35A (IntAct/CORUM) [PMID 12777385, 14681386, 14681455, 17507929, 25901680, 26684695 and 3 more]; RPL36 (IntAct/CORUM) [PMID 12777385, 14681386, 14681455, 17507929, 25901680, 26684695 and 3 more]; RPL36A (IntAct/CORUM) [PMID 12777385, 14681386, 14681455, 25901680, 26684695, 30075139 and 2 more]; RPL37 (IntAct/CORUM) [PMID 14681386, 14681455, 25901680, 26684695, 30075139, 34081545 and 1 more]; RPL37A (IntAct/CORUM) [PMID 12777385, 14681386, 14681455, 17507929, 25901680, 26684695 and 3 more]; RPL38 (IntAct/CORUM) [PMID 14681386, 14681455, 25901680, 26684695, 30075139, 34081545 and 1 more]; RPL39 (IntAct/CORUM) [PMID 12777385, 14681386, 14681455, 25901680, 26684695, 30075139 and 2 more]; RPL39L (IntAct) [PMID 14681455, 25901680, 30075139]; RPL3L (IntAct) [PMID 14681455, 25901680, 26684695, 30075139, 34081545, 36517592]; RPL4 (IntAct/CORUM) [PMID 12777385, 14681386, 14681455, 14743216, 25901680, 26684695 and 3 more]; RPL41 (IntAct/CORUM) [PMID 14681386, 14681455, 25901680, 26684695, 30075139, 34081545 and 1 more]; RPL5 (IntAct/CORUM) [PMID 12777385, 14681386, 14681455, 25901680, 26684695, 30075139 and 2 more]; RPL6 (IntAct/CORUM) [PMID 12777385, 14681386, 14681455, 14743216, 25901680, 26684695 and 3 more]; RPL7 (IntAct/CORUM) [PMID 12777385, 14681386, 14681455, 17507929, 25901680, 26684695 and 3 more]; RPL7A (IntAct/CORUM) [PMID 12777385, 14681386, 14681455, 17507929, 25901680, 26684695 and 3 more]; RPL8 (IntAct/CORUM) [PMID 12777385, 14681386, 14681455, 14743216, 25901680, 26684695 and 3 more]; RPL9 (IntAct/CORUM) [PMID 12777385, 14681386, 14681455, 25901680, 26684695, 30075139 and 2 more].
RPL30 is in a complex with RPL9P7 (IntAct/CORUM) [PMID 12777385, 14681386, 14681455, 25901680, 26684695, 30075139 and 2 more]; RPL9P8 (IntAct/CORUM) [PMID 12777385, 14681386, 14681455, 25901680, 26684695, 30075139 and 2 more]; RPLP0 (IntAct/CORUM) [PMID 12777385, 14681386, 14681455, 25901680, 26684695, 30075139 and 2 more]; RPLP1 (IntAct/CORUM) [PMID 12777385, 14681386, 14681455, 17507929, 25901680, 26684695 and 3 more]; RPLP2 (IntAct/CORUM) [PMID 12777385, 14681386, 14681455, 17507929, 25901680, 26684695 and 3 more]; RPS10 (CORUM) [PMID 14681386]; RPS11 (CORUM) [PMID 12777385, 14681386, 14743216]; RPS12 (CORUM) [PMID 12777385, 14681386]; RPS13 (CORUM) [PMID 12777385, 14681386, 14743216]; RPS14 (CORUM) [PMID 12777385, 14681386]; RPS15 (CORUM) [PMID 12777385, 14681386]; RPS15A (CORUM) [PMID 12777385, 14681386]; RPS16 (CORUM) [PMID 12777385, 14681386]; RPS17 (CORUM) [PMID 12777385, 14681386]; RPS18 (CORUM) [PMID 12777385, 14681386]; RPS19 (CORUM) [PMID 14681386]; RPS2 (CORUM) [PMID 12777385, 14681386]; RPS20 (CORUM) [PMID 14681386]; RPS21 (CORUM) [PMID 14681386]; RPS23 (CORUM) [PMID 12777385, 14681386]; RPS24 (CORUM) [PMID 12777385, 14681386]; RPS25 (CORUM) [PMID 14681386]; RPS26 (CORUM) [PMID 14681386]; RPS27 (CORUM) [PMID 14681386]; RPS27A (CORUM) [PMID 14681386].
RPL30 is in a complex with RPS28 (CORUM) [PMID 14681386]; RPS29 (CORUM) [PMID 12777385, 14681386]; RPS3 (CORUM) [PMID 14681386]; RPS3A (CORUM) [PMID 12777385, 14681386]; RPS4X (CORUM) [PMID 14681386]; RPS4Y1 (CORUM) [PMID 14681386]; RPS5 (CORUM) [PMID 14681386]; RPS6 (CORUM) [PMID 12777385, 14681386]; RPS7 (CORUM) [PMID 12777385, 14681386]; RPS8 (CORUM) [PMID 12777385, 14681386]; RPS9 (CORUM) [PMID 12777385, 14681386]; RPSA (CORUM) [PMID 14681386]; RSL1D1 (CORUM) [PMID 12777385]; RSL24D1 (CORUM) [PMID 17507929]; SCYL2 (CORUM) [PMID 12777385]; SLC25A5 (CORUM) [PMID 12777385]; SNU13 (CORUM) [PMID 12777385]; SRP14 (CORUM) [PMID 12777385]; SRPK1 (CORUM) [PMID 12777385]; TCOF1 (CORUM) [PMID 12777385]; TNIP2 (CORUM) [PMID 14743216]; TOP1 (CORUM) [PMID 12777385]; TUBA1A (CORUM) [PMID 12777385]; TUBB1 (CORUM) [PMID 12777385]; TUFM (CORUM) [PMID 12777385].
RPL30 is in a complex with U2AF1 (CORUM) [PMID 12777385]; U2AF2 (CORUM) [PMID 12777385]; UBA52 (IntAct/CORUM) [PMID 14681386, 14681455, 25901680, 26684695, 30075139, 34081545 and 1 more]; YBX1 (CORUM) [PMID 12777385].